Organism: Drosophila melanogaster
Source: Alliance of Genome Resources disease annotations
Evidence codes: IEA electronic annotation

Associated genes (1):
- Sec31 (Secretory 31): implicated, CEC (P{TRiP.HMS00666}unspecified) PMID:30464055; CEA (P{TRiP.HMS00666}unspecified) PMID:30464055 | implicated via orthology, IEA based on SEC31A (Hsa)

Disease: Halperin-Birk syndrome
A syndrome characterized by structural brain defects, spastic quadriplegia with multiple contractures, profound developmental delay, seizures, dysmorphism, cataract, and optic nerve atrophy that has material basis in homozygous mutation in the SEC31A gene on chromosome 4q21.22.
Identifier: DOID:0070539
Synonyms: HLBKS; NEDSOSB; neurodevelopmental disorder with spastic quadriplegia, optic atrophy, seizures, and structural brain anomalies; SEC31A-RELATED CONDITION
Parent terms: is a autosomal recessive disease; is a spastic quadriplegic cerebral palsy; is a epilepsy; is a syndrome; is a optic atrophy; is a Neurodevelopmental Disorders
